# Taurine and hypotaurine metabolism

Organism: Mus musculus
Source: miEAA, KEGG mature

microRNAs (72):
mmu-let-7b-5p, mmu-miR-105, mmu-miR-1187, mmu-miR-1192, mmu-miR-1198-5p, mmu-miR-129-1-3p, mmu-miR-129-2-3p, mmu-miR-129-5p, mmu-miR-132-3p, mmu-miR-143-3p, mmu-miR-150-5p, mmu-miR-185-5p, mmu-miR-1894-5p, mmu-miR-1896, mmu-miR-1912-3p, mmu-miR-1943-5p, mmu-miR-1b-5p, mmu-miR-212-3p, mmu-miR-291a-3p, mmu-miR-294-3p, mmu-miR-295-3p, mmu-miR-297b-3p, mmu-miR-302a-3p, mmu-miR-302b-3p, mmu-miR-302d-3p,
mmu-miR-3059-5p, mmu-miR-3064-5p, mmu-miR-3073a-5p, mmu-miR-3085-3p, mmu-miR-3086-5p, mmu-miR-3087-3p, mmu-miR-3110-5p, mmu-miR-335-5p, mmu-miR-337-5p, mmu-miR-340-5p, mmu-miR-342-3p, mmu-miR-3470a, mmu-miR-3473a, mmu-miR-362-5p, mmu-miR-377-3p, mmu-miR-466a-3p, mmu-miR-466a-5p, mmu-miR-466b-3p, mmu-miR-466c-3p, mmu-miR-466d-3p, mmu-miR-466d-5p, mmu-miR-466e-3p, mmu-miR-466e-5p, mmu-miR-466i-5p, mmu-miR-466k,
mmu-miR-466l-5p, mmu-miR-466m-3p, mmu-miR-466n-3p, mmu-miR-466o-3p, mmu-miR-466p-3p, mmu-miR-466p-5p, mmu-miR-467g, mmu-miR-470-5p, mmu-miR-494-3p, mmu-miR-495-3p, mmu-miR-509-3p, mmu-miR-511-3p, mmu-miR-5125, mmu-miR-5127, mmu-miR-664-3p, mmu-miR-669f-3p, mmu-miR-669m-3p, mmu-miR-693-5p, mmu-miR-741-3p, mmu-miR-742-3p, mmu-miR-882, mmu-miR-9-5p
